Gene list: exocrine pancreatic insufficiency
Species: Homo sapiens
Database: Harmonizome dataset DISEASES Text-mining Gene-Disease Association Evidence Scores
Set type: disease
Association: gene-disease associations from automated text-mining of biomedical literature
Measurement: association by text-mining

Genes (65):
- CELA1 (chymotrypsin like elastase 1)
- CELA3B (chymotrypsin like elastase 3B)
- SBDS (SBDS ribosome maturation factor)
- PNLIP (pancreatic lipase)
- UBR1 (ubiquitin protein ligase E3 component n-recognin 1)
- SELENOI (selenoprotein I)
- CCK (cholecystokinin)
- PPY (pancreatic polypeptide)
- CFTR (CF transmembrane conductance regulator)
- MEP1B (meprin A subunit beta)
- CBLIF (cobalamin binding intrinsic factor)
- TMPRSS15 (transmembrane serine protease 15)
- INS (insulin)
- COX4I2 (cytochrome c oxidase subunit 4I2)
- CLPS (colipase)
- PRSS3 (serine protease 3)
- MEP1A (meprin A subunit alpha)
- TREH (trehalase)
- CEL (carboxyl ester lipase)
- LCT (lactase)
- RPL3 (ribosomal protein L3)
- SI (sucrase-isomaltase)
- TEAD2 (TEA domain transcription factor 2)
- GIP (gastric inhibitory polypeptide)
- PRSS1 (serine protease 1)
- DNAJC16 (DnaJ heat shock protein family (Hsp40) member C16)
- CCKAR (cholecystokinin A receptor)
- RBBP9 (RB binding protein 9, serine hydrolase)
- ZBTB17 (zinc finger and BTB domain containing 17)
- GCG (glucagon)
- DCSTAMP (dendrocyte expressed seven transmembrane protein)
- PTF1A (pancreas associated transcription factor 1a)
- EIF6 (eukaryotic translation initiation factor 6)
- ARX (aristaless related homeobox)
- COX4I1 (cytochrome c oxidase subunit 4I1)
- ALPG (alkaline phosphatase, germ cell)
- ALPP (alkaline phosphatase, placental)
- ALPL (alkaline phosphatase, biomineralization associated)
- MLN (motilin)
- SST (somatostatin)
- SPINK1 (serine peptidase inhibitor Kazal type 1)
- REG1A (regenerating family member 1 alpha)
- TCN1 (transcobalamin 1)
- USF2 (upstream transcription factor 2, c-fos interacting)
- CES1 (carboxylesterase 1)
- EFNA1 (ephrin A1)
- GATA6 (GATA binding protein 6)
- GAST (gastrin)
- PDX1 (pancreatic and duodenal homeobox 1)
- GNB1 (G protein subunit beta 1)
- ABCC8 (ATP binding cassette subfamily C member 8)
- KCNJ11 (potassium inwardly rectifying channel subfamily J member 11)
- MMD (monocyte to macrophage differentiation associated)
- FEN1 (flap structure-specific endonuclease 1)
- AIRE (autoimmune regulator)
- ERN1 (endoplasmic reticulum to nucleus signaling 1)
- EIF2AK3 (eukaryotic translation initiation factor 2 alpha kinase 3)
- S100A12 (S100 calcium binding protein A12)
- ATP12A (ATPase H+/K+ transporting non-gastric alpha2 subunit)
- ATP4A (ATPase H+/K+ transporting subunit alpha)
- CTSA (cathepsin A)
- RAC2 (Rac family small GTPase 2)
- PARK7 (Parkinsonism associated deglycase)
- EIF2S1 (eukaryotic translation initiation factor 2 subunit alpha)
- HAND2 (heart and neural crest derivatives expressed 2)
